microRNA set: GGGAGGA
Species: Mus musculus
Database: miEAA, miRBase Seed family mature

microRNAs (1):
mmu-miR-6929-5p
